Organism: Homo sapiens
Source: DrugCentral

Targets (6):
- ADRB1 (adrenoceptor beta 1): antagonist; mechanism of action; pKi 8.399; gpcr
- ADRB2 (adrenoceptor beta 2): antagonist; mechanism of action; pKi 9.263; gpcr
- ADRB3 (adrenoceptor beta 3): antagonist; pKi 6.593; gpcr
- HTR1A (5-hydroxytryptamine receptor 1A): pKi 5.78; gpcr
- SIGMAR1 (sigma receptor chaperone 1): pKi 6.488; membrane receptor
- SLC6A4 (solute carrier family 6 member 4): pKi 5.585; transporter

Compound: levobunolol
